MRPL28 (Homo sapiens): relations recorded in curated interaction databases

MRPL28 interacts with ABI2 (IntAct/BioGRID) [PMID 32296183]; ABT1 (BioGRID) [PMID 33961781]; ACAD9 (BioGRID) [PMID 32877691]; ALYREF (IntAct/BioGRID) [PMID 30833792]; APMAP (BioGRID) [PMID 26344197]; APOBEC3D (BioGRID) [PMID 33961781]; APP (BioGRID) [PMID 21832049]; ARHGAP36 (IntAct/BioGRID) [PMID 32203420]; ATAD3A (IntAct) [PMID 22453275]; ATAD3B (IntAct) [PMID 22453275]; AUH (BioGRID) [PMID 32877691]; AURKA (IntAct/BioGRID) [PMID 26496610]; AURKAIP1 (IntAct/BioGRID) [PMID 29568061, 32737313]; AURKB (IntAct/BioGRID) [PMID 32707033]; BANP (IntAct/BioGRID) [PMID 25416956]; BCR (IntAct/BioGRID) [PMID 32707033]; BRD4 (BioGRID) [PMID 30554943]; BUB1B (IntAct/BioGRID) [PMID 32707033]; C1QBP (BioGRID) [PMID 32877691]; C8orf82 (BioGRID) [PMID 32877691]; C9orf78 (BioGRID) [PMID 35241646]; CDC37 (IntAct) [PMID 22939624]; CDCA7L (IntAct/BioGRID) [PMID 32296183]; CDR2 (IntAct/BioGRID) [PMID 25416956]; CHCHD1 (IntAct/BioGRID) [PMID 32737313, 32877691].
MRPL28 interacts with CIT (BioGRID) [PMID 31586073]; CLPP (BioGRID) [PMID 32628020]; CS (BioGRID) [PMID 32877691]; CUL3 (BioGRID) [PMID 21145461]; DAP3 (IntAct) [PMID 32737313]; DDX28 (BioGRID) [PMID 32877691]; DHX30 (BioGRID) [PMID 32877691]; DNAJC15 (BioGRID) [PMID 33957083]; DYRK2 (IntAct/BioGRID) [PMID 32707033]; EFTUD2 (BioGRID) [PMID 28515276]; ENKD1 (IntAct/BioGRID) [PMID 32296183]; ERBB3 (IntAct/BioGRID) [PMID 35384245]; EXD2 (BioGRID) [PMID 32877691]; FAHD1 (BioGRID) [PMID 33961781]; FAM120A (BioGRID) [PMID 33961781]; FAM9B (IntAct/BioGRID) [PMID 25416956]; FASTKD2 (BioGRID) [PMID 32877691]; FASTKD3 (BioGRID) [PMID 32877691]; FASTKD5 (BioGRID) [PMID 32877691]; FGFR3 (IntAct/BioGRID) [PMID 35384245]; FOXA1 (BioGRID) [PMID 30572598]; GADD45GIP1 (IntAct/BioGRID) [PMID 25278503, 26186194, 28514442, 28892042, 32737313, 33961781]; GATD3 (BioGRID) [PMID 32877691]; GFM1 (IntAct/BioGRID) [PMID 32737313, 32877691]; GFM2 (BioGRID) [PMID 32877691].
MRPL28 interacts with GNL3 (BioGRID) [PMID 33961781]; GRSF1 (BioGRID) [PMID 23473034, 32877691]; H1-7 (BioGRID) [PMID 33961781]; H2AB2 (BioGRID) [PMID 33961781]; H2AB3 (BioGRID) [PMID 33961781]; H2AC11 (BioGRID) [PMID 33961781]; H2AC13 (BioGRID) [PMID 33961781]; H2AC15 (BioGRID) [PMID 33961781]; H2AC16 (BioGRID) [PMID 33961781]; H2AC17 (BioGRID) [PMID 33961781]; H3C1 (IntAct/BioGRID) [PMID 29568061]; H3C10 (IntAct/BioGRID) [PMID 29568061]; H3C11 (IntAct/BioGRID) [PMID 29568061]; H3C12 (IntAct/BioGRID) [PMID 29568061]; H3C2 (IntAct/BioGRID) [PMID 29568061]; H3C3 (IntAct/BioGRID) [PMID 29568061]; H3C4 (IntAct/BioGRID) [PMID 29568061]; H3C6 (IntAct/BioGRID) [PMID 29568061]; H3C7 (IntAct/BioGRID) [PMID 29568061]; H3C8 (IntAct/BioGRID) [PMID 29568061]; HINT2 (BioGRID) [PMID 32877691]; HMBOX1 (IntAct/BioGRID) [PMID 25416956]; HNRNPA1 (IntAct/BioGRID) [PMID 26186194, 28514442, 33961781]; HNRNPU (BioGRID) [PMID 33961781]; HSCB (IntAct/BioGRID) [PMID 28380382, 33957083].
MRPL28 interacts with HSPB1 (IntAct/BioGRID) [PMID 25277244]; HTR2A (IntAct/DIP/HPRD) [PMID 16537434]; HTRA2 (IntAct/BioGRID) [PMID 31617661]; IGF1R (IntAct/BioGRID) [PMID 35384245]; IKZF3 (IntAct/BioGRID) [PMID 25416956]; ILF2 (BioGRID) [PMID 22939629]; KLF15 (IntAct/BioGRID) [PMID 35140242]; LARP1B (IntAct/BioGRID) [PMID 32296183]; LENG1 (IntAct/BioGRID) [PMID 32296183]; LIN28A (BioGRID) [PMID 33961781]; LIN28B (BioGRID) [PMID 33961781]; LRPPRC (BioGRID) [PMID 32877691]; LRRK2 (IntAct/BioGRID) [PMID 29513927]; LTK (IntAct/BioGRID) [PMID 35384245]; LTN1 (BioGRID) [PMID 29540532]; MALSU1 (IntAct/BioGRID) [PMID 26186194, 28514442, 28892042, 33961781]; MAST1 (IntAct/BioGRID) [PMID 32707033]; MCU (BioGRID) [PMID 32877691]; MCUB (BioGRID) [PMID 32877691]; MDH2 (BioGRID) [PMID 32877691]; MEN1 (BioGRID) [PMID 35850772]; METTL15 (BioGRID) [PMID 32877691]; METTL17 (BioGRID) [PMID 32877691]; MGST3 (IntAct) [PMID 29568061]; MIEF1 (IntAct) [PMID 28892042].
MRPL28 interacts with MRM1 (BioGRID) [PMID 29568061]; MRM3 (IntAct/BioGRID) [PMID 26186194, 28514442, 33961781]; MRPL1 (IntAct/BioGRID) [PMID 26186194, 28514442, 33961781]; MRPL10 (IntAct/BioGRID) [PMID 25278503, 28514442, 28892042, 32737313, 33961781]; MRPL11 (IntAct/BioGRID) [PMID 25278503, 28892042, 32737313, 32877691, 33961781]; MRPL12 (IntAct/BioGRID) [PMID 28514442, 32737313, 33961781]; MRPL13 (IntAct/BioGRID) [PMID 24981860, 25278503, 26186194, 28514442, 28892042, 32737313 and 1 more]; MRPL14 (IntAct/BioGRID) [PMID 25278503, 26186194, 28892042, 32737313]; MRPL15 (IntAct/BioGRID) [PMID 25278503, 26186194, 26344197, 28514442, 28892042, 32737313 and 1 more]; MRPL16 (IntAct/BioGRID) [PMID 25278503, 26186194, 28514442, 28892042, 32737313, 33961781]; MRPL17 (IntAct/BioGRID) [PMID 24981860, 25278503, 26186194, 28514442, 28892042, 32737313 and 1 more]; MRPL18 (IntAct/BioGRID) [PMID 24981860, 25278503, 28892042, 33961781]; MRPL19 (IntAct/BioGRID) [PMID 24981860, 25278503, 26186194, 28514442, 28892042, 32737313 and 1 more]; MRPL2 (IntAct/BioGRID) [PMID 25278503, 26186194, 28514442, 28892042, 32737313, 33961781]; MRPL20 (IntAct/BioGRID) [PMID 25278503, 26186194, 28892042, 32737313, 33961781]; MRPL21 (IntAct/BioGRID) [PMID 24981860, 25278503, 28892042, 32737313]; MRPL22 (IntAct/BioGRID) [PMID 25278503, 26186194, 28892042]; MRPL23 (IntAct/BioGRID) [PMID 22939629, 25278503, 28892042, 32737313, 33961781]; MRPL24 (IntAct/BioGRID) [PMID 24981860, 25278503, 26186194, 26344197, 28514442, 28892042 and 2 more]; MRPL27 (IntAct/BioGRID) [PMID 24981860, 25278503, 26186194, 28514442, 28892042, 32737313 and 1 more]; MRPL3 (IntAct/BioGRID) [PMID 25278503, 26186194, 26344197, 28514442, 28892042, 32737313 and 1 more]; MRPL30 (IntAct/BioGRID) [PMID 25278503, 26186194, 28514442, 28892042, 32737313, 33961781]; MRPL32 (IntAct/BioGRID) [PMID 22939629, 25278503, 26186194, 28514442, 28892042, 32737313 and 1 more]; MRPL33 (IntAct/BioGRID) [PMID 25278503, 28892042, 32737313, 33961781]; MRPL34 (IntAct/BioGRID) [PMID 25278503, 26186194, 28514442, 28892042, 32737313, 33961781].
MRPL28 interacts with MRPL35 (IntAct/BioGRID) [PMID 25278503, 28514442, 28892042, 32737313, 33961781]; MRPL36 (IntAct) [PMID 25278503, 28892042, 32737313]; MRPL37 (IntAct/BioGRID) [PMID 25278503, 26186194, 26344197, 28514442, 28892042, 32737313 and 1 more]; MRPL38 (IntAct/BioGRID) [PMID 24981860, 25278503, 26186194, 26344197, 28514442, 28892042 and 2 more]; MRPL39 (IntAct/BioGRID) [PMID 24981860, 25278503, 26186194, 26344197, 28514442, 28892042 and 2 more]; MRPL4 (IntAct/BioGRID) [PMID 24981860, 25278503, 26186194, 28514442, 28892042, 32737313 and 1 more]; MRPL40 (IntAct/BioGRID) [PMID 25278503, 26186194, 28514442, 28892042, 32737313, 33961781]; MRPL41 (IntAct/BioGRID) [PMID 22939629, 24981860, 25278503, 28514442, 28892042, 32737313 and 1 more]; MRPL42 (IntAct/BioGRID) [PMID 25278503, 28514442, 28892042, 32737313, 33961781]; MRPL43 (IntAct/BioGRID) [PMID 25278503, 28892042, 32737313, 33961781]; MRPL44 (IntAct/BioGRID) [PMID 24981860, 25278503, 26186194, 28514442, 28892042, 32737313 and 1 more]; MRPL45 (IntAct/BioGRID) [PMID 25278503, 26186194, 28514442, 28892042, 32737313, 33961781]; MRPL46 (IntAct/BioGRID) [PMID 25278503, 26186194, 28892042, 32737313, 33961781]; MRPL47 (IntAct/BioGRID) [PMID 24981860, 25278503, 26186194, 28514442, 28892042, 32737313 and 1 more]; MRPL48 (IntAct/BioGRID) [PMID 25278503, 28892042, 32737313, 33961781]; MRPL49 (IntAct/BioGRID) [PMID 25278503, 26186194, 28892042, 32737313, 33961781]; MRPL50 (IntAct/BioGRID) [PMID 25278503, 26186194, 26496610, 28514442, 28892042, 32737313 and 1 more]; MRPL51 (IntAct/BioGRID) [PMID 25278503, 28892042, 32737313, 33961781]; MRPL52 (IntAct/BioGRID) [PMID 25278503, 28892042, 33961781]; MRPL53 (IntAct/BioGRID) [PMID 25278503, 28892042, 32737313, 33961781]; MRPL54 (IntAct) [PMID 28892042, 32737313]; MRPL55 (IntAct/BioGRID) [PMID 26186194, 28514442, 28892042, 32737313, 33961781]; MRPL57 (IntAct/BioGRID) [PMID 25278503, 26186194, 28514442, 28892042, 32737313, 33961781]; MRPL58 (IntAct/BioGRID) [PMID 20186120, 25278503, 26186194, 28514442, 28892042, 32737313 and 2 more]; MRPL9 (IntAct/BioGRID) [PMID 22939629, 25278503, 26186194, 26344197, 26496610, 28514442 and 3 more].
MRPL28 interacts with MRPS10 (IntAct) [PMID 32737313]; MRPS11 (IntAct) [PMID 32737313]; MRPS12 (IntAct/BioGRID) [PMID 32737313, 32877691]; MRPS14 (IntAct) [PMID 32737313]; MRPS15 (IntAct) [PMID 32737313]; MRPS16 (IntAct) [PMID 32737313]; MRPS17 (IntAct/BioGRID) [PMID 32737313, 33961781]; MRPS18A (IntAct/BioGRID) [PMID 25278503, 26186194, 28514442, 28892042, 32737313, 33961781]; MRPS18B (IntAct) [PMID 32737313]; MRPS18C (IntAct) [PMID 32737313]; MRPS2 (IntAct) [PMID 32737313]; MRPS21 (IntAct) [PMID 32737313]; MRPS22 (IntAct) [PMID 32737313]; MRPS23 (IntAct) [PMID 32737313]; MRPS24 (IntAct) [PMID 32737313]; MRPS25 (IntAct/BioGRID) [PMID 32737313, 33961781]; MRPS26 (IntAct/BioGRID) [PMID 32737313, 32877691]; MRPS27 (IntAct) [PMID 32737313]; MRPS28 (IntAct) [PMID 32737313]; MRPS30 (IntAct/BioGRID) [PMID 25278503, 26186194, 26344197, 28514442, 28892042, 32737313 and 1 more]; MRPS31 (IntAct) [PMID 32737313]; MRPS33 (IntAct) [PMID 32737313]; MRPS34 (IntAct) [PMID 32737313]; MRPS35 (IntAct) [PMID 32737313]; MRPS5 (IntAct) [PMID 32737313].
MRPL28 interacts with MRPS6 (IntAct) [PMID 32737313]; MRPS7 (IntAct/BioGRID) [PMID 22939629, 32737313]; MRPS9 (IntAct) [PMID 32737313]; MRRF (BioGRID) [PMID 32877691]; MSLN (BioGRID) [PMID 22939629]; MTERF3 (BioGRID) [PMID 32877691]; MTFMT (BioGRID) [PMID 32877691]; MTG1 (BioGRID) [PMID 32877691]; MTG2 (BioGRID) [PMID 32877691]; MTIF2 (BioGRID) [PMID 32877691]; MTIF3 (BioGRID) [PMID 32877691]; MTNAP1 (BioGRID) [PMID 32877691]; MTRES1 (BioGRID) [PMID 32877691]; MTRF1 (BioGRID) [PMID 32877691]; MTRF1L (BioGRID) [PMID 32877691]; MTRFR (BioGRID) [PMID 32877691]; MYC (BioGRID) [PMID 35013218]; MYCN (BioGRID) [PMID 35013218]; NDUFAB1 (IntAct/BioGRID) [PMID 28892042, 33961781]; NEIL1 (BioGRID) [PMID 33961781]; NFKBID (IntAct/BioGRID) [PMID 32296183]; NGRN (BioGRID) [PMID 32877691]; NPM1 (BioGRID) [PMID 23402259]; NR3C1 (BioGRID) [PMID 31182584]; NTRK1 (BioGRID) [PMID 25921289].
MRPL28 interacts with OXA1L (BioGRID) [PMID 20601428]; PARP1 (BioGRID) [PMID 35013556]; PDGFRA (IntAct/BioGRID) [PMID 35384245]; PDK1 (IntAct/BioGRID) [PMID 29568061]; PMPCA (BioGRID) [PMID 32877691]; PMPCB (BioGRID) [PMID 32877691]; PPL (IntAct/BioGRID) [PMID 32296183]; PRKCI (IntAct/BioGRID) [PMID 31980649]; PRR3 (BioGRID) [PMID 33961781]; PTCD3 (IntAct) [PMID 32737313]; PTPN11 (IntAct) [PMID 35384245]; RARA (BioGRID) [PMID 23402259]; RBMS2 (BioGRID) [PMID 33961781]; RBMS3 (BioGRID) [PMID 33961781]; RECQL4 (BioGRID) [PMID 29229926]; RHOG (BioGRID) [PMID 31871319]; RIOX1 (IntAct/BioGRID) [PMID 24981860]; RPL10 (BioGRID) [PMID 33961781]; RPL13 (IntAct/BioGRID) [PMID 26186194, 28514442, 33961781]; RPL13A (BioGRID) [PMID 33961781]; RPL17 (BioGRID) [PMID 33961781]; RPL18 (IntAct/BioGRID) [PMID 28514442, 33961781]; RPL19 (BioGRID) [PMID 33961781]; RPL23A (BioGRID) [PMID 33961781]; RPL26 (BioGRID) [PMID 33961781].
MRPL28 interacts with RPL27A (BioGRID) [PMID 33961781]; RPL3 (BioGRID) [PMID 33961781]; RPL35 (BioGRID) [PMID 33961781]; RPL36AL (BioGRID) [PMID 33961781]; RPL37 (BioGRID) [PMID 33961781]; RPS3A (BioGRID) [PMID 33961781]; RPS6 (IntAct/BioGRID) [PMID 29568061]; RPS8 (IntAct/BioGRID) [PMID 26186194, 28514442, 33961781]; RPUSD4 (BioGRID) [PMID 32877691]; SCNM1 (IntAct/BioGRID) [PMID 32296183]; SERBP1 (BioGRID) [PMID 28695742]; SIRT4 (IntAct) [PMID 25525879]; SLIRP (BioGRID) [PMID 32877691]; SMYD3 (IntAct/BioGRID) [PMID 24981860]; SNRNP70 (BioGRID) [PMID 29802200]; SOX2 (BioGRID) [PMID 34732716]; SRSF10 (BioGRID) [PMID 24981860]; SRSF3 (BioGRID) [PMID 33961781]; SRSF4 (BioGRID) [PMID 33961781]; SRSF5 (BioGRID) [PMID 33961781]; SRSF6 (BioGRID) [PMID 33961781]; SRSF7 (BioGRID) [PMID 33961781]; SSBP1 (IntAct/BioGRID) [PMID 22453275, 32877691]; TACO1 (BioGRID) [PMID 32877691]; TBRG4 (BioGRID) [PMID 32877691].
MRPL28 interacts with TEF (IntAct/BioGRID) [PMID 25416956]; TFAM (BioGRID) [PMID 32877691]; THAP3 (BioGRID) [PMID 33961781]; TMEM70 (BioGRID) [PMID 32877691]; TRAF3IP2 (IntAct/BioGRID) [PMID 25416956]; TRAF4 (IntAct/BioGRID) [PMID 25416956, 31515488]; TRIM67 (BioGRID) [PMID 36215168]; TRMT61B (IntAct/BioGRID) [PMID 29568061]; TRUB2 (BioGRID) [PMID 32877691]; TSFM (BioGRID) [PMID 32877691]; TSHZ3 (IntAct/BioGRID) [PMID 32296183]; TSSK3 (IntAct/BioGRID) [PMID 32296183]; TUBB3 (BioGRID/HPRD) [PMID 16169070]; TUBB4A (IntAct) [PMID 16169070]; TUBGCP4 (IntAct/BioGRID) [PMID 24981860]; TUFM (BioGRID) [PMID 32877691]; UBE2O (BioGRID) [PMID 34921745]; UPP2 (IntAct/BioGRID) [PMID 32296183]; USP2 (IntAct/BioGRID) [PMID 32296183]; USP20 (BioGRID) [PMID 32296183]; UTP23 (BioGRID) [PMID 33961781]; VWA8 (BioGRID) [PMID 32877691]; YBX1 (BioGRID) [PMID 33961781]; YBX2 (BioGRID) [PMID 33961781]; ZC3HAV1 (BioGRID) [PMID 29395067].
MRPL28 interacts with ZFYVE1 (BioGRID) [PMID 33499712]; ZNF131 (BioGRID) [PMID 26841866]; ZNF331 (IntAct/BioGRID) [PMID 28514442, 33961781]; ZNF346 (BioGRID) [PMID 33961781]; ZNF467 (BioGRID) [PMID 33961781]; ZNF574 (BioGRID) [PMID 33961781]; ZNF655 (IntAct/BioGRID) [PMID 32296183]; ZRANB1 (BioGRID) [PMID 35944360].
MRPL28 is in a complex with DAP3 (CORUM) [PMID 14681386]; GADD45GIP1 (IntAct) [PMID 14681455, 25838379, 26789594, 27023846]; KGD4 (CORUM) [PMID 14681386]; LACTB (CORUM) [PMID 14681386]; MRPL1 (IntAct/CORUM) [PMID 14681386, 14681455, 25838379, 26789594, 27023846]; MRPL10 (IntAct/CORUM) [PMID 14681386, 14681455, 25838379, 26789594, 27023846]; MRPL11 (IntAct/CORUM) [PMID 14681386, 14681455, 25838379, 26789594, 27023846]; MRPL12 (IntAct/CORUM) [PMID 14681386, 14681455, 25838379, 26789594, 27023846]; MRPL13 (IntAct/CORUM) [PMID 14681386, 14681455, 25838379, 26789594, 27023846]; MRPL14 (IntAct/CORUM) [PMID 14681386, 14681455, 25838379, 26789594, 27023846]; MRPL15 (IntAct/CORUM) [PMID 14681386, 14681455, 25838379, 26789594, 27023846]; MRPL16 (IntAct/CORUM) [PMID 14681386, 14681455, 25838379, 26789594, 27023846]; MRPL17 (IntAct/CORUM) [PMID 14681386, 14681455, 25838379, 26789594, 27023846]; MRPL18 (IntAct/CORUM) [PMID 14681386, 14681455, 25838379, 26789594, 27023846]; MRPL19 (IntAct/CORUM) [PMID 14681386, 14681455, 25838379, 26789594, 27023846]; MRPL2 (IntAct/CORUM) [PMID 14681386, 14681455, 25838379, 26789594, 27023846]; MRPL20 (IntAct/CORUM) [PMID 14681386, 14681455, 25838379, 26789594, 27023846]; MRPL21 (IntAct/CORUM) [PMID 14681386, 14681455, 25838379, 26789594, 27023846]; MRPL22 (IntAct/CORUM) [PMID 14681386, 14681455, 25838379, 26789594, 27023846]; MRPL23 (IntAct/CORUM) [PMID 14681386, 14681455, 25838379, 26789594, 27023846]; MRPL24 (IntAct/CORUM) [PMID 14681386, 14681455, 25838379, 26789594, 27023846]; MRPL27 (IntAct/CORUM) [PMID 14681386, 14681455, 25838379, 26789594, 27023846]; MRPL3 (IntAct/CORUM) [PMID 14681386, 14681455, 25838379, 26789594, 27023846]; MRPL30 (IntAct/CORUM) [PMID 14681386, 14681455, 25838379, 26789594, 27023846]; MRPL32 (IntAct/CORUM) [PMID 14681386, 14681455, 25838379, 26789594, 27023846].
MRPL28 is in a complex with MRPL33 (IntAct/CORUM) [PMID 14681386, 14681455, 25838379, 26789594, 27023846]; MRPL34 (IntAct/CORUM) [PMID 14681386, 14681455, 25838379, 26789594, 27023846]; MRPL35 (IntAct/CORUM) [PMID 14681386, 14681455, 25838379, 26789594, 27023846]; MRPL36 (IntAct/CORUM) [PMID 14681386, 14681455, 25838379, 26789594, 27023846]; MRPL37 (IntAct/CORUM) [PMID 14681386, 14681455, 25838379, 26789594, 27023846]; MRPL38 (IntAct/CORUM) [PMID 14681386, 14681455, 25838379, 26789594, 27023846]; MRPL39 (IntAct/CORUM) [PMID 14681386, 14681455, 25838379, 26789594, 27023846]; MRPL4 (IntAct/CORUM) [PMID 14681386, 14681455, 25838379, 26789594, 27023846]; MRPL40 (IntAct/CORUM) [PMID 14681386, 14681455, 25838379, 26789594, 27023846]; MRPL41 (IntAct/CORUM) [PMID 14681386, 14681455, 25838379, 26789594, 27023846]; MRPL42 (IntAct/CORUM) [PMID 14681386, 14681455, 25838379, 26789594, 27023846]; MRPL43 (IntAct/CORUM) [PMID 14681386, 14681455, 25838379, 26789594, 27023846]; MRPL44 (IntAct/CORUM) [PMID 14681386, 14681455, 25838379, 26789594, 27023846]; MRPL45 (IntAct/CORUM) [PMID 14681386, 14681455, 25838379, 26789594, 27023846]; MRPL46 (IntAct/CORUM) [PMID 14681386, 14681455, 25838379, 26789594, 27023846]; MRPL47 (IntAct/CORUM) [PMID 14681386, 14681455, 25838379, 26789594, 27023846]; MRPL48 (IntAct/CORUM) [PMID 14681386, 14681455, 25838379, 26789594, 27023846]; MRPL49 (IntAct/CORUM) [PMID 14681386, 14681455, 25838379, 26789594, 27023846]; MRPL50 (IntAct/CORUM) [PMID 14681386, 14681455, 25838379, 26789594, 27023846]; MRPL51 (IntAct/CORUM) [PMID 14681386, 14681455, 25838379, 26789594, 27023846]; MRPL52 (IntAct/CORUM) [PMID 14681386, 14681455, 25838379, 26789594, 27023846]; MRPL53 (IntAct/CORUM) [PMID 14681386, 14681455, 25838379, 26789594, 27023846]; MRPL54 (IntAct/CORUM) [PMID 14681386, 14681455, 25838379, 26789594, 27023846]; MRPL55 (IntAct/CORUM) [PMID 14681386, 14681455, 25838379, 26789594, 27023846]; MRPL57 (IntAct) [PMID 14681455, 25838379, 26789594, 27023846].
MRPL28 is in a complex with MRPL58 (IntAct) [PMID 14681455, 25838379, 26789594, 27023846]; MRPL9 (IntAct/CORUM) [PMID 14681386, 14681455, 25838379, 26789594, 27023846]; MRPS10 (CORUM) [PMID 14681386]; MRPS11 (CORUM) [PMID 14681386]; MRPS12 (CORUM) [PMID 14681386]; MRPS14 (CORUM) [PMID 14681386]; MRPS15 (CORUM) [PMID 14681386]; MRPS16 (CORUM) [PMID 14681386]; MRPS17 (CORUM) [PMID 14681386]; MRPS18A (IntAct/CORUM) [PMID 14681386, 14681455, 25838379, 26789594, 27023846]; MRPS18B (CORUM) [PMID 14681386]; MRPS18C (CORUM) [PMID 14681386]; MRPS2 (CORUM) [PMID 14681386]; MRPS21 (CORUM) [PMID 14681386]; MRPS22 (CORUM) [PMID 14681386]; MRPS23 (CORUM) [PMID 14681386]; MRPS24 (CORUM) [PMID 14681386]; MRPS25 (CORUM) [PMID 14681386]; MRPS26 (CORUM) [PMID 14681386]; MRPS27 (CORUM) [PMID 14681386]; MRPS28 (CORUM) [PMID 14681386]; MRPS30 (IntAct/CORUM) [PMID 14681386, 14681455, 25838379, 26789594, 27023846]; MRPS31 (CORUM) [PMID 14681386]; MRPS33 (CORUM) [PMID 14681386]; MRPS34 (CORUM) [PMID 14681386].
MRPL28 is in a complex with MRPS35 (CORUM) [PMID 14681386]; MRPS5 (CORUM) [PMID 14681386]; MRPS6 (CORUM) [PMID 14681386]; MRPS7 (CORUM) [PMID 14681386]; MRPS9 (CORUM) [PMID 14681386].